Organism: Mus musculus
Source: miEAA, miRBase Seed family mature

microRNAs (2):
mmu-miR-7b-5p, mmu-miR-7a-5p

microRNA set: GGAAGAC
